# transition between fast and slow fiber

Organism: Bos taurus
Source: Gene Ontology annotations
Aspect: biological process
Evidence codes: IEA electronic annotation

The process of conversion of fast-contracting muscle fibers to a slower character. This may involve slowing of contractile rate, slow myosin gene induction, increase in oxidative metabolic properties, altered electrophysiology and altered innervation. This process also regulates skeletal muscle adapatation.

Genes annotated directly (1):
- ACTN3 (actinin alpha 3): involved in, IEA

Identifier: GO:0014883
Synonyms: transition between fast and slow fibre; transition fast-slow fiber; transition fast-slow fibre
Parent terms: is a regulation of skeletal muscle adaptation
